AGE-RAGE signaling pathway in diabetic complications
Danio rerio, FishEnrichr library KEGG 2019

Set type: genes taking part in a curated pathway

Genes (123):
agt agtr1a agtr1b akt1 akt2 akt2l akt3a akt3b baxa bcl2a bcl2b casp3a casp3b ccnd1 cdc42 cdc42l cdc42l2 cdk4 cdkn1ba cdkn1bb col1a1a col1a1b col1a2 col4a1 col4a2
col4a5 col4a6 cxcl8a cxcl8b.3 cybb edn1 egr1 f3a f3b fn1a foxo1a foxo1b hrasa hrasb il1b il6 jak2a jak2b jun kras mapk1 mapk10 mapk11 mapk12a mapk12b
mapk13 mapk14a mapk14b mapk3 mapk8a mapk8b mapk9 mmp2 nfatc1 nfkb1 nox1 nox4 nras pik3ca pik3cb pik3cd pik3r1 pik3r2 pik3r3b pim1 pim2 plcb2 plcb3 plcb4 plcd1a
plcd1b plcd3a plcd3b plcd4a plce1 plcg1 plcg2 prkcaa prkcab prkcba prkcbb prkcda prkcdb prkcea prkceb prkcz rac1a rac1b rac1l rela serpine1 smad10a smad2 smad3a smad4a
stat1a stat1b stat3 stat5a stat5b tgfb1a tgfb1b tgfb2 tgfb3 tgfbr1a tgfbr1b tgfbr2b tgfbr2l thbd tnfa vcam1b vegfaa vegfab vegfc vegfd zgc:153993 zgc:171775 zgc:55558
